Organism: Homo sapiens
Source: DSigDB
Evidence: text mining of abstracts

Genes named with it (4):
- AWAT2 (acyl-CoA wax alcohol acyltransferase 2): PMID 23869612, 22115428, 21887606, 23547990, 23116803, 22353933
- ARCN1 (archain 1 coat protein complex I subunit delta): PMID 24380655, 21886530, 21793711, 20361748, 22306193, 23433769
- NACC1 (nucleus accumbens associated 1): PMID 23560990, 23433769, 22152082, 22267768, 21726534, 21864221
- IL6 (interleukin 6): PMID 22001758, 23433769, 22267768, 23097096, 23097096

Compound: DESMOSINE
